endocrine gland (part 1 of 3)
Homo sapiens, TISSUES (Jensen lab), knowledge channel; confidence from 1 to 5

Any of various glands producing hormonal secretions that pass directly into the bloodstream. The endocrine glands include the thyroid, parathyroids, anterior and posterior pituitary, pancreas, adrenals, pineal, and gonads.

Identifier: BTO:0001488
Parent terms: is a gland
Child terms with annotated genes: adrenal gland (195); male reproductive gland (4122); female reproductive gland (4617); digestive gland (5383); hypothalamus (115); lymph node (232); parathyroid gland (8); pineal gland (4); hypophysis (157); thymus (444); thyroid gland (152)
Aspect: BrendaTissueOBO

Genes annotated directly: confidence 4, UniProtKB-RC (9326):
C18orf32, PVRIG, SPDYE2, PHKG1, DSG4, C11orf68, SPATA21, NIBAN1, CAPNS1, TWSG1, SH3BGRL3, AACS, GDF5-AS1, DCAF8, F7, DKK2, PDK2, MAD2L1, EHMT1, NUP210L, NR2C2, RPS24, ZC3HAV1, GRINA, FBXO8,
ITPRID2, DGKZ, RANBP9, ADH5, F11R, GSTM3, ZNF724, SPANXA2, GSAP, DPP8, RAB17, CBFA2T3, GOLGA6A, NAB1, RBP5, XRN2, CMC1, CXCR6, NDRG3, GH1, ZNF461, PDE3A, RCN1, FAM3C, SLC67A2,
SNRNP48, RBM12B, CDYL, ATP9B, GC, CHRNA1, ARHGEF12, CDAN1, OSBPL2, AOC3, ADAM7, SYNE3, TRMT10A, TNRC6B, MON1A, MORC2, CBS, CRLF2, NAA16, ELOB, VIP, EXOC4, H2BW1, PTPN13, KALRN,
NQO2, LDHA, SF3B1, CD163, GRSF1, BCKDK, FCRL1, AGBL3, MYL6B, ARID1A, AMHR2, RBPJ, MC2R, THEMIS2, B5MC82_HUMAN, SYPL2, TSACC, FBH1, GNPTG, TWF2, RHOBTB1, TRIAP1, C16orf46, GHRHR, ATP5MG,
KLHL27, DBNDD2, OVGP1, RCN3, AHDC1, TOMM22, GGCX, MICU1, PPID, C1R, NF1, CD320, NSMCE3, ZNF93, PRPH, CPSF3, RAD9A, CDC42EP1, SOS1, SEPTIN2, PDZD8, SLC8A2, TFR2, PFDN2, MAGED2,
DUSP22, ZNF462, RNF38, AURKC, POLK, ADAMTS5, MAK16, GPAT3, AMY1C, HSFX1, GJB1, DCUN1D3, FEN1, S100A4, USP1, IL33, ANKRD13B, ABCB11, PLBD2, PTMA, LAMA5, AP2A1, STAG2, SHROOM2, ZFP41,
OR10C1, LRRC47, HLCS, SCAPER, AQP8, MTCH1, CDK9, SSPN, PLPP1, RBM7, TBC1D26, SLC50A1, CD2AP, ZWILCH, CYP7B1, FYCO1, CBR1, GRPEL1, SPATA4, SLC25A26, GGH, RAB5C, MTDH, CFD, XPNPEP1,
SNX10, SPANXC, CAPS2, RAB8A, TMCO5A, GOLM1, KRT71, MIGA1, NELFE, INHBC, FBXL19, TMX4, SPIN1, HOXA11, ZNF207, USP42, HPGD, PPP1CB, ZFYVE16, ACKR3, ARRDC1, THRB, NFIB, CRYM, LGALS3BP,
CMTM3, RPS13, IKBKG, EGR2, UQCRQ, EZH2, TMC8, EXOSC9, SETD4, AMPD2, DEFB107A, ILF2, SLC16A5, HDAC5, RPLP0, GK, EIF6, UBB, DNAH11, REEP1, ITGAX, DNMT1, EXOC2, IQCE, FMO3,
PSMA3, NUFIP1, MTCH2, TTYH3, MSL3, SEM1, LMCD1, ARFIP2, PLLP, SNX11, IFT70A, NSUN2, DIO2, CYB561A3, NETO2, NR0B2, DYNLRB2, CTPS2, HSPA14, AP1M2, FA2H, GPX3, CTNS, LUZP1, CMYA5,
ESYT3, SRPK3, EEFSEC, GPS1, LPGAT1, NEK4, CEP170, PARG, TAC1, TRIM14, INTS4, PCDHGC3, PROK2, NKAP, AGAP3, AMOTL2, SLAMF8, KCTD17, WHRN, CCDC59, NEK10, PGS1, KIDINS220, C1QA, SLC9A9,
SLC9C1, C20orf141, PPM1B, MMP1, MOK, CEP164, TMPRSS12, COL6A5, OR6K2, USP15, MOSPD2, LRRC59, ABCG2, ABLIM1, C3orf38, THUMPD2, BANK1, CTDSP2, APOC4, COL5A3, COX4I1, SEPTIN7, SUSD2, MSTO1, RC3H2,
TADA3, GLYAT, CRLF3, MAF1, RNASE1, HADHA, PLPP2, MFAP3L, MEP1B, DCTD, CHAF1A, CPN1, MFSD8, MTFR1, PLVAP, AQP9, C9, ADARB1, IQGAP1, TASP1, CRK, DNTTIP1, CDC7, TM2D1, ARRDC4,
CLEC7A, SLC25A20, CD276, CD163L1, ZNF700, ZNF567, POC1B, AK7, RAB3GAP1, ZNF335, ERP44, JARID2, WWP2, CBLL2, APLP1, AARS1, MEGF11, NAV2, BRD3, PTBP1, CYP4X1, FAXDC2, CYB561D2, NR1I3, H3C11,
GPATCH4, VPS35L, OR52I2, ZNF490, ZNF580, C2CD5, TFRC, CHCHD10, TNFRSF10C, VASP, ZNF732, RAB37, AIDA, FAM163A, GTF2A1, ABI3BP, UMODL1, SNX5, NLRP4, SECISBP2L, STX7, CDY1, DSN1, ZSCAN32, LDLR,
MFSD2A, UBR2, CCPG1, ADM, CKM, ZNF467, FCRL5, PTGR1, TNRC6C, GPAA1, BOLL, SCD, PIAS2, TOPORS, FLNC, SLC12A4, SRPK2, RPGRIP1L, TRIB1, PLA2G6, SERPINF1, PREPL, GPR87, LRRC25, BTBD9,
DEF8, TENT4B, FERRY3, ZNF675, MICAL2, DLGAP4, TP63, CFL1, AMY2B, ARPC5, STMN3, SMN2, FBXO4, RIC1, ANKFY1, TCTN3, TTBK1, MCAT, THOC6, TDRD6, IL11, CD300LG, XRCC5, HAS3, BUB3,
POTEI, CDK15, ZNF788P, CDC37L1, ACTG2, RNASET2, RAP2A, SETD3, KCTD7, GPSM3, NEK1, NACA2, PALD1, TRAF3, C19orf33, B4DIM8_HUMAN, TATDN1, RAD54L, AK5, OXR1, PTPRJ, ARMC6, LAT, NDUFB5, RGL1,
TMEM17, PFKFB2, SYPL1, TMEM64, VBP1, ZNF100, USO1, PSMD6, NMUR1, ZNF439, MAGED1, TMEM11, NOC4L, TTK, NXT2, PLGLB1, SERAC1, TPD52L2, CHD4, ARHGEF28, MLLT6, HKDC1, CYP11B2, ECT2, HDAC6,
DAAM1, MAPK15, PPFIBP2, ZNF843, EFHC2, TRIM47, PGAP6, CYP4F11, DIAPH1, SKA1, CDK5, LAMTOR1, THBS3, HMG20A, ADA2, TNFSF12, HSPA5, PXDN, ACSL3, STK36, WASF2, CLEC14A, DYNC2LI1, WIPF1, FEZF1,
RCAN3, RBM17, FCN3, ST14, SLC2A14, MOB4, GPA33, PPP1R14C, SLC25A45, SUGT1, TP53INP2, ZNF281, HPCAL1, SCOC, HSF1, ZNF782, INTS7, SUPT16H, GNAS, WRAP53, MKLN1, RGPD5, MELK, ARHGEF39, PLSCR1,
HSFX2, PLA2G2A, TBC1D23, GNGT2, PIK3C3, EFCAB13, DHTKD1, ATP5MK, ZBTB10, PHETA1, ARL6IP5, GUK1, ZFP36L2, CASP4, GDPD5, FYRD1, SMC5, PDE4D, SERPINB5, RBM27, WDR45B, SMAD2, SP3, SERPINA1, CMTM1,
ODAPH, ACTR8, RTN4, ST3GAL2, LIN52, CSE1L, ENDOV, RETREG3, FANCE, APOA4, DDX52, MOGS, PSMA2, DCST1, ADAD2, HNMT, RNF146, ACTR1B, CSTF3, CES3, CHCHD6, IL6ST, OTULIN, AKR1E2, HAX1,
TTC8, MDN1, COPS7B, ATP2A1, ENTREP3, GPLD1, CD36, TNKS2, NDUA7_HUMAN, COG5, ITM2B, RBM25, ADAM32, KATNBL1, HDLBP, TRRAP, RXRA, ZNF302, COPZ1, ULBP3, CDC25C, TMEM163, KREMEN2, DAO, PTPRU,
BAAT, CLCN7, RPS15, ORM2, SGSM2, COA8, TSEN15, GEM, CSGALNACT2, IGF2BP3, ABHD10, DZIP3, CDY2B, LEF1, LIMS2, GLRX3, ASGR1, ITGA3, DUS3L, USP6NL, NFIC, NBEA, NELFA, PPIP5K1, ATXN1L,
EIF4E2, PRPF6, ZSCAN31, C16orf78, USP28, METTL5, BLTP3A, PACS2, BTN1A1, PRSS37, CELA2A, SHOC2, PZP, STK11IP, CCDC110, SCNN1B, F11, PKDREJ, SPAG16, CSF1R, RABEP1, SYCE1, AFG2B, HEATR9, FXYD2,
SLIRP, MBNL3, RBBP7, KGD4, ZMYND19, SYDE2, TMEM156, HBP1, FAM76B, IQUB, SGCA, CCDC136, CHRNA2, NBPF4, CATSPERG, PRRC2C, ECSIT, USP21, CLK3, GNG3, GAREM1, USP9X, COPA, UGT1A9, FAT4,
SPMAP2, COMMD5, WAC, LAMTOR5, TRUB2, SMNDC1, RELL1, KIAA0586, PLBD1, ERC1, NAA15, MGST3, NDUFS3, GHSR, TSPYL6, GRK2, CTDP1, IRF2BP1, DLST, RAB3GAP2, ITIH2, WDR33, VAV2, TTI2, BTG4,
SPACA1, ABCA10, KIF2B, PABPC5, WWC3, TARDBP, MFN2, SIRT5, LRRC46, RPL14, SENP7, GPR18, BLOC1S6, LDHD, GNPTAB, GHR, INTS8, SGCB, LIPE, CAMK2N2, SMPD1, OLFML2B, XPO7, CWF19L2, FAAP20,
DPY30, SECTM1, STX17, MFSD12, HSPA12B, TRIP12, MRGPRX3, UQCRC1, GMIP, MAST3, MRTFA, ADCK5, CTSH, HNF4G, ST13, PCF11, ZDHHC21, NFKB2, BAGE5, ZNF318, BTBD1, H2BC6, SHARPIN, CLINT1, VPS13C,
PHLDB2, ZBTB37, PEX3, HSF2BP, TP73, PON2, ATF7, GPBAR1, PRPF38B, SIMC1, OLFML1, NFU1, MT1E, CTNND1, PCIF1, SLC25A16, FAM170A, ATP8A2, PYROXD2, MCCC1, G6PC1, SEPTIN8, CIMAP1A, TRIM33, ESF1,
GLIPR1L2, RAP1B, NOX4, CYLD, FBXO27, PPP3CB, SNX20, LMAN1, SULT1A4, PLEKHF2, CCNB3, DDX41, SLC7A6OS, RRAS, SLC22A14, B4DF76_HUMAN, PRSS22, HSD17B11, FBXO17, USP38, VSIR, PON1, PRSS38, THEMIS, GBP2,
MTUS2, HINFP, INPP4B, OR56B1, AASDH, MEDAG, MYL4, ZNF726, VANGL1, SUPV3L1, CALCOCO2, PTPRK, CIC, CFL2, CPB1, RBL1, ITGB3BP, ZCCHC7, COPS2, GJC3, EHD3, CAMSAP3, SOD2, DHRS7, C5orf46,
SRP68, PYURF, ALDH3A2, CPM, ALS2CL, ECE1, S1PR4, CNEP1R1, SS18L1, EPM2A, EIF3M, YARS1, PI4KA, PMPCA, AMFR, CNKSR2, ZNF140, APP, PPP6R2, CYP3A43, MIOS, ZMYND15, SNX18, ATP2B1, RHBDF2,
SHMT1, NKX6-1, ZNF257, PCDH15, CNNM1, ARAP1, LMBR1L, DTNBP1, LIN9, UFL1, RPL5, INTS2, ADRA2A, CSTB, CHST3, FARSA, ARL5A, MRPL13, MED20, CFHR2, ZNF586, GPR61, ELL2, PQBP1, MEIS2,
CD1D, POFUT3, ANKAR, ATG4D, PRPS1L1, NMRK2, ASMTL, NUDT12, TRMT61A, DARS2, MTRES1, PCK2, EDEM3, GNA15, NRCAM, C8orf44, LACTB, PCYT2, SZT2, GCLM, RPL4, RNF145, RECQL, SYAP1, PON3,
PDLIM1, MCCC2, RBMY1D, C19orf18, AHR, CEBPA, GDAP2, TIMM8B, CTBP2, FARP2, TBX10, TIMP1, KIRREL1, SLC38A10, SPATA31A3, TRIP6, GSTCD, MS4A14, FDPS, PGBD1, NEMP1, OSTC, PSMB5, HSPB6, IL37,
ACYP2, CEACAM1, BMPR2, ENOX1, KIAA2013, MRRF, SCML1, MMAA, SRP54, ITM2A, EGLN2, GLYCTK, GPAM, RPS20, ZNF12, ACADS, PROS1, OXSR1, FDX2, DTD1, ACP4, IL15, KLKB1, ANKS1A, DCTN4,
GSC, RNF133, STK10, DYNLT1, CAMK4, EPN1, ALAS2, OR4F6, SQOR, C1S, ZNHIT2, CD109, CRY2, CATSPER2, IKZF2, PRAP1, ARHGAP21, PM20D2, NFX1, ABHD14B, DOCK5, HINT2, CSTL1, SLC39A4, HERPUD1,
CYFIP1, COX7C, HIPK1, TRMT11, MRFAP1L1, PTH1R, PPP1R12C, EFNA1, GOLPH3L, LPA, ACO2, SOX30, OTUD4, SIRT2, SUCLG2, NDUFA13, RUFY4, HRH2, PTMS, NEO1, VPS52, MINDY1, SSH2, RPS7, GNB1,
HSPA9, CTNNA3, EHHADH, HOXA5, ZFPM2, RYR1, TMED5, IVD, CHST7, CAMK2B, NUP35, XK, HSD11B1, RGS7, POR, CTDSPL2, ATG16L1, GIMAP7, PATL1, PSMD1, SIRPA, RHOXF1, ERO1A, GRB7, TGFBR2,
MYOT, COXFA4, MARCHF5, IST1, TRIM49, PTK2B, PCGF6, DDX25, MAPKAPK5, SNX27, ARL6IP4, TXNDC15, CCDC14, KDM4D, EZH1, ARFGAP1, PHYHIPL, GINM1, AHCTF1, PRPSAP2, TRIM5, PIK3C2A, SAMSN1, CCL18, HCAR2,
ARHGAP15, HMX2, WDR35, AMY1B, CADPS2, DAB2, ACADM, MARCHF7, BOD1L1, ADAMTS17, INTS11, LSM1, VAT1, NAPA, ARHGAP42, ZNF772, SHKBP1, ANKLE2, ZNF275, ALKBH1, NARS2, CYP7A1, DHX36, CDK17, CCZ1B,
GBP7, TRAP1, ZNF658, F5H8K0_HUMAN, NOD1, NPY1R, SOX12, SHROOM1, ZNF266, MREG, BPIFA3, CTSA, ALB, DENND6B, ZNF227, MATR3, MAK, STUB1, CYB5R3, ZNF345, RAB27B, GALC, RMI2, SKA3, HMCN2,
ACOT9, TBC1D3, CCDC181, GNB2, H4C8, DUSP7, SLC26A2, MRPL35, ZSWIM3, IFNW1, TMEM184B, CC2D1A, GFM1, CACHD1, PRR5, MICAL1, ZNF574, PAN3, TSPAN17, AAK1, PBRM1, PRKD3, SLTM, MECOM, LYST,
DEFB129, ERFE, CSNK1G2, KANSL3, SASH3, NFATC4, PPCS, PLTP, CARD10, DPM2, TIRAP, NIF3L1, SPIB, QRICH1, HACE1, ATRIP, NFATC2IP, MCAM, RNPEP, TNFRSF17, STX4, ADCYAP1, MYL6, LRRFIP1, SYTL2,
SPAG1, CAT, GMPPB, MIB2, HMGCS1, ACOX2, TTI1, OR10A4, GXYLT1, SYNE4, PRICKLE3, SHB, H2BC7, PALM3, ZIC1, OLIG3, IFT56, PEX19, H3C8, RBM15, EGR3, RBSN, SLC33A2, PREB, TOR1AIP1,
WNT1, ANKRD11, P4HA3, PPM1K, BCKDHB, RABGAP1, FAM20C, TYRP1, POF1B, POLR1G, HSPD1, DEFB121, WDR6, ARMCX1, CCN2, GGCT, FSHR, CAVIN1, ZNF395, PALLD, SCTR, LMNA, AKAP11, CALM2, IGFBPL1,
UGT2B7, UBE4B, ATF7IP2, PIP5K1B, TSC22D1, TCOF1, VCPIP1, KIAA1217, IMP3, SERHL2, TMEM78, PARD3, LECT2, TLR8, VMP1, TM4SF5, FGFR1OP2, PSMD3, RAB28, COX5A, GAB1, MED4, RBMXL3, ARID5B, MGAT1,
WDR47, ATG4B, PBX3, PDLIM4, GBP3, ZDHHC20, CYP2A7, SLC5A5, HIVEP1, PFKP, HSP90B1, FOXA3, NCS1, TMX2, OR2L3, DSC2, ZNF740, GSTP1, KRTDAP, APC, SPHK2, RABEPK, RPL39, FOXP1, PRMT2IP,
DZANK1, PHACTR4, ASS1, GLIPR2, RAB33B, LSM4, CDC5L, SCAF11, MVP, KIF9, POGLUT1, RAN, SEPTIN4, ACOX3, PCK1, VPS37A, MTERF2, ERGIC1, TAOK3, SLC71A2, MTRFR, VWA5B1, PTPN18, RPN2, ABCC3,
SLC40A1, HNF1A, PRKACB, XAB2, RAB7A, RNF14, ACSM3, SLA, PNKD, CGGBP1, AGBL1, SLC46A2, CEP76, LRRC32, CEP120, PXN, MZB1, PLCB2, NUBP2, NPC1, RIF1, PLIN4, HAMP, ELOVL5, MAPKBP1,
PHC3, KIFC2, NUP160, PPIA, HMGB2, CEP152, CPEB1, UCK1, PLA2G7, EGFLAM, GPD2, ADNP, TOMM6, RFC5, DMRTA2, DNAJB4, SNW1, IFT172, SLC3A2, FAT1, WNT3A, FREM1, RAPGEF4, PKP2, KLF9,
DNAJA2, TCP10L3, MTMR6, ARNT, FHL5, CLYBL, C12orf57, IFNAR1, CSRP1, COL12A1, SHISAL2A, GCHFR, CDIPT, TRIB3, BRAT1, CYBB, PRDM14, CRYGS, RARB, ADHFE1, PIF1, IL4I1, ANXA9, TSHZ3, ZNF750,
DLG4, RNASE4, TBXA2R, DEPTOR, PRELID1, FNDC8, DPPA3, ANGPT4, ART3, HSD11B1L, SRSF11, HBD, TCAP, DPP7, OR13A1, ACTR1A, PDIA3, CLRN3, SLF2, ARHGEF40, ABCA9, TYW1, TTPA, RAI14, ALMS1,
GAS2, SAYSD1, CTRB1, MAPK14, AANAT, SPATA31D1, CARHSP1, DGKH, CCT3, STAP2, FKBP11, HSPA4, CD302, SPATC1, ZNF585B, B4DKV0_HUMAN, PCM1, PTGES2, LIMCH1, H4C4, ANO4, KLHL2, PIGO, TGFBI, MAP7,
HADH, SEPHS1, SLFNL1, CXCL16, LIPA, CIDEB, SEC24A, TRHR, TEKT5, ZNRF1, C16orf89, CREB1, ADPRM, ATG12, NFIA, RERE, APOBEC3D, ACOT4, PIK3C2G, ZFAND2B, RPS28, ENOSF1, PPIL3, ICA1, DAOA,
ZDHHC12, EIF4G1, ACOX1, SEC11C, PTCRA, TEX19, SOD3, SLC25A5, FGB, PSEN2, PDE12, RNF11, GRAP2, DPP9, S100A10, NUP93, MAPK7, PLD3, MRPL14, A8K613_HUMAN, SEC14L2, TBX1, ACADVL, MAPRE1, TMEM18,
TOB1, NRBP2, RASIP1, ELOVL7, ASGR2, DUSP19, ACTRT2, RGS5, USP16, FAM13B, POT1, CAAP1, HACL2, STT3B, DENND2A, RBM15B, ARL6, MRPL24, CPSF1, ZNF704, ASF1B, CCRL2, SIRAL2, CFAP45, BRD7,
FABP4, GPR160, CMA1, RNF212, CDV3, LYRM2, ABCC12, TRIM24, FBXO33, TCP10L2, DUT, GAPDH, TMEM116, H7BYR5_HUMAN, ARHGAP33, DNAH17, HACD2, BASP1, NECTIN1, FAM107A, IRGQ, OSR2, NDUFB1, GNAL, IKZF3,
TMEM165, EFHD1, SSBP3, NLRP6, STAMBPL1, DENND4B, ATP6V0A1, DAAM2, STXBP3, NAGPA, EIF3F, ACY3, MSMP, MIS18A, PNPLA6, PSMB3, TRPM4, ANKRD12, PLA2G2D, GOT1, CPLANE1, PCBD1, CNOT6L, FAM234B, UBE2O,
TBKBP1, SQLE, FBXO15, EDNRA, DNAH10, LARS1, SSBP2, CDY1B, PPM1A, SSH1, URI1, SRI, DSTN, CKAP5, STAT2, COLGALT1, TRAK2, TMEM161B, PALM2AKAP2, PCCB, CUL2, EMSY, UMPS, STK11, PINX1,
SF3B3, AUH, COX11, SEC31A, USP39, FBXW2, PALS2, ARL4C, ZNF133, AMPQ_HUMAN, MTFR2, TMEM91, CREBBP, MUC4, CDH1, CD44, FMNL1, LRRC8A, MAP3K8, NLRP5, MTCL1, FMOD, TDP1, TIMM13, RTRAF,
RAB11FIP4, PTCHD1, TOM1L1, NHS, UGT2A3, METTL3, MIPEP, GOLGA5, TMEM167A, B2RA73_HUMAN, UCHL3, ZNF471, SOSTDC1, COX7B, CTTN, NR3C1, MTHFD2, CDKN2C, PARVG, MFAP4, GRPEL2, GNMT, CMTM6, NGRN, FGL2,
KSR2, FAM81B, TSR3, MEA1, SNIP1, IFT22, RAB1B, MSH4, DEFA1B, EIF4A1, LARP1, TMEM208, SMC3, MT1F, ARCN1, MOCOS, SRRM1, UBE2J1, GOLM2, H4C15, PRAC1, AFF3, FRMD1, ALKBH6, ZKSCAN2,
IL13RA2, CCDC85C, MME, WDR5, BAZ2B, GLCE, CNTN4, STK17A, POFUT1, GALNTL5, PRRC2B, HSPA13, BTBD6, SNAP47, RMDN3, RCC1, CPNE4, NSF, NFXL1, FRMD8, FLI1, DKKL1, LRSAM1, PLXNA2, TMEM9B,
ARPC1B, CAPZB, JUN, LTF, BBOX1, TEKTL1, FITM1, PCP2, CCNL2, FBXO11, LILRB4, EIF2S2, MYADM, GCKR, SULT1A3, H4C11, ATP10A, ADRB2, DUOXA1, TMEM132B, TOR1B, ZNF408, CLU, DTX2, FUS,
TDRD9, DCD, COQ2, TNPO3, AHNAK, TMLHE, RFX3, SLC7A5, ISCU, POMT2, TUBA1C, AGMO, PRDX4, CREB3, EPS15L1, CDKL3, H3C10, HTATIP2, SOX13, MRC2, TMEM94, PRLR, SEPHS2, ZBED1, ATF6,
ARMC1, SMYD5, ISCA2, TIPARP, TIMP3, SEC23A, SH2D4A, ACTL7B, TST, GATM, CFAP263, GSTK1, CELA3B, CFHR4, H2BC12, NCKIPSD, HEPN1, TNFRSF14, MAGEB18, DTL, PLEKHO1, ZNF687, TRPC6, F2, MANSC1,
APOC2, CLDN10, LEPROT, SPHK1, ROBO4, GLO1, MGMT, CXorf66, ALDH4A1, NAP1L2, PDE8B, MYL12B, HEBP1, SRPRB, CYP2J2, SUMF1, WDR11, ARPC1A, GET3, TADA2A, PRPF38A, AKR1D1, CHMP7, ZDHHC17, NUDT14,
HSPBAP1, LSM14B, ATP2B2, FBLN7, CENPP, GPATCH8, LIAT1, INO80C, RFC4, LYPD1, GGN, HHEX, PRKCH, FOS, TOMM40, PPM1E, S100A8, MMP16, PDCD7, SLC35E3, CMC2, ENO1, MPC1, VPS39, FOSB,
SLC25A35, CTNNA1, MICOS13, RBAK, CACUL1, H3C1, HORMAD1, CAVIN2, DBF4, HK2, ACIN1, SRF, NPFF, BSPRY, MAP4K2, ZRANB2, CD2, JCAD, PRSS58, SH3GL1, WASF1, ACKR2, B4GALT7, KRT222, ZNF362,
KCNK16, SCARF2, SHCBP1, DEFB124, PPM1N, PLEKHN1, ZMPSTE24, PRND, WNK1, NKX2-3, FAM114A2, GFER, PLCB1, COPS5, PDGFD, ZNF382, ZBTB20, UNK, PACSIN3, RINT1, FOXRED2, CHMP2A, SEC24D, MRAP, INCA1,
ARL4A, PPP1R13B, ROCK2, FGFR4, KRR1, SLC2A9, ID2, IL33R, RPTOR, LPCAT4, GBP4, FAR2, KIF18B, STAM, THYN1, RCBTB2, SATL1, EDAR, NNMT, GTPBP2, TFIP11, PUF60, ALCAM, SERPINA5, NEMP2,
SLC5A9, OR6F1, SRPX, TIMM8A, PRKCA, PAFAH1B1, RPS6KA1, CCND1, KNOP1, FABP1, PAK4, ABCA6, PSMA7, ALDH2, LMNTD1, SMURF1, SPATA16, CA1, NCOR1, ARHGEF19, NCOA5, NOMO1, PRUNE2, TMBIM4, SUCLG1,
NR5A1, RGS22, GPX2, DNMBP, PAOX, ORMDL2, BMP8B, KIN, BHMT2, KLC4, PPIH, ENPEP, ASTE1, SLC4A7, ACTR5, STARD3NL, YPEL3, ABCA5, MDH1, GPRC5B, GYPC, CPEB3, TRIM36, GNPNAT1, EXOC1,
NAIP, GLIS3, CTSF, PLEKHA4, TRIM25, HOGA1, HPS4, COG4, DHX9, OAS1, PCDH12, RBM4, RNF123, VPS8, ISY1-RAB43, ITGA2, RNASE2, ERGIC2, ZNF417, SLF1, SLCO3A1, PRKCB, COL23A1, CETP, SH3BP1,
NR2F2, ZNF333, ETF1, ARK2C, MRPL57, MRPS12, POLR3H, E2F8, CFHR3, HMCES, TEX28, DONSON, TEX11, PSMA4, APLN, HIF3A, RBM46, FLOT2, MKRN1, ENPP1, TMEM115, THAP8, KHDRBS3, APOL1, ZNF846,
RNF19A, PRKRA, MED15, LHX9, DNAI4, FITM2, GPR107, ATP6V1E1, DOCK7, MOB2, F10, LCP2, AKIRIN1, ZNF451, H3C2, HOXA1, SLC9A6, JMJD1C, PTBP3, MYNN, ZNF543, CEND1, POLR1B, ZNF331, BRMS1L,
SEPTIN12, PSMC2, EEF1G, DDX17, FLT1, SULF2, NT5E, MED12, FOXP4, FNIP1, MPDZ, TSNAX, SHPK, BTN3A3, IRAK2, TSFM, TUT7, APBB1IP, VSIG1, TBC1D2B, DENND6A, ARF4, CD40, SMARCAD1, RAB40C,
TCP11, ZFHX3, TSLIG2, PPFIA1, YTHDF2, KCNIP1, PDHX, MBTPS1, PDILT, UBL5, CSNK1G3, NTF4, LPP, ZBTB47, MUC6, TAPT1, ARPP21, HSD17B7, ABCA2, AZU1, RALGPS1, STK25, RAB8B, MTUS1, CTBS,
NADK, ZC3H7A, PPP3R1, LYPD6, CHMP5, UBE2T, ELFN1, GYG2, ARMC10, ST6GALNAC2, RPS6KL1, NAT10, SLC10A6, ALAD, GOLGA3, HPN, RNF138, MGAT4A, APOC1, ACTR2, KIF18A, NEDD4L, FST, BGN, CNOT12,
PGM2, TGS1, ZNF608, WIPI2, ZNF655, SLC13A5, SAAL1, ALDH18A1, SKP1, LRFN4, FTSJ3, MCRS1, WHAMM, PPA2, FBXW5, TPX2, CYB5B, DHX32, THAP12, RIGI, PNLIP, CRCP, CYP4F22, AP2M1, AQP12A,
CEP97, SSR4, ABCC10, ABHD2, BOLA3, UBE2Q2, RBMY1A1, NME6, SYCP2L, WDR83OS, FRMD4B, ANGPTL1, CELF1, KIF26A, VDAC1, CXCL12, CRYZ, QDPR, OR51E1, RASA1, GTF2A1L, DIPK2A, VASH2, HYI, STARD4,
TBC1D1, CXCL1, S1PR3, KNSTRN, ITFG2, TXNRD2, SOD1, EIF2S1, CKAP2L, RSL1D1, ACYP1, ACOT11, ILF3, ITGAV, EHBP1, PGAM1, PLAGL1, ARL1, UBXN2B, CEP170B, NCK1, FER, TRIM45, GPR176, ZNF564,
RNF125, PSG3, RORA, PRPSAP1, CNN3, KLF5, ORC3, LRAT, PRDX6, KLK5, NAMPT, SF3A1, GBA2, CA11, PTHLH, CPVL, DOLK, PSME3IP1, MRPS31, RREB1, NDNF, TAF5, P2RX4, SSX3, SLC29A2,
ATP7A, SYMPK, SCEL, DDAH1, IL1R2, CTPS1, CD38, CCDC87, CNPY3, SERPINI2, NPEPL1, MIF4GD, CCDC93, RNF144B, IL13RA1, APOA2, MFN1, USP7, CABIN1, FASN, PRF1, PTPN3, NGFR, CYCS, SPMIP8,
SGMS1, ARL4D, PAICS, PHF6, OSTM1, SULT1E1, PHF23, CDK12, DFFA, ZNF518B, SORBS1, TAF6L, SNTB1, SUCLA2, PIP4P2, CERCAM, DNMT3B, TBC1D15, POFUT2, HNRNPL, FLNB, SERGEF, PCDH20, KPNA1, B4DLE8_HUMAN,
HHIP, ADGRG1, BUB1, NEK8, GALNT2, FBXL12, C6, SMG5, MLF1, COLEC11, CASZ1, TVP23B, SLC2A4RG, ITGB2, RIPOR1, RGS3, DNAAF11, PCNT, ASIC3, UBXN4, USF1, MPND, S100A14, DCDC1, STAM2,
CETN2, EVI5, ATF1, KRT14, DHRS2, GALNS, SNRPF, SPCS3, GPRASP2, SLCO4A1, PHYH, NCBP1, LITAF, SMOC2, OLA1, F8WCA3_HUMAN, GUCA1A, ALDH16A1, TOLLIP, TBC1D5, MRPL2, SLC25A21, GDF7, HTRA2, SEPTIN10,
INSL3, PITPNB, GHDC, POLR2C, SLC19A3, OR10S1, SORD, UGT1A8, NANS, NUP58, BCL6, NAGLU, DDX4, FAM184A, IQCN, SAP30, CYP39A1, SPTBN1, NDUFA8, IL1RAP, TMEM126B, HMGB4, NFKB1, TMEM179B, DCST2,
H3C3, FBXO31, RANBP3L, PHB2, EPB41L3, GSS, RPL34, RSPH9, CC2D2A, SETX, RBMXL2, HGSNAT, RPRD1B, MMP28, NR1H3, MR1, AKAP14, WWP1, ZNF879, CCAR1, ZNF420, FAR1, SORT1, CST8, MBD4,
ZNF841, USP13, ZNF552, GUSB, EIF2S3B, TPBG, CRYBG1, ABCD3, PPIF, TRPM7, HSPH1, BRMS1, TSPAN5, SHROOM3, OR2L2, NEK7, NDUFB6, KMT5A, SLC25A11, ALG13, LIMD1, METRNL, FSCN1, AZGP1, YRDC,
H3BM72_HUMAN, BLTP2, ANKRD37, FKBP4, VPS29, QPRT, NOSTRIN, RPS10, SNX16, TKTL1, PLA2G2F, ABT1, EDC4, PPP2CA, PAWR, OR6X1, SCN9A, ZFHX4, PASD1, SPG21, ZBTB6, ZNF800, SPAG11B, RB1CC1, DZIP1,
AKNAD1, KLC1, SMG6, PSME2, CTSD, TPM2, MAGOH, SEL1L2, CACNA1D, LIG3, APOLD1, SEC24C, IPO8, ELAVL4, C9orf72, ZSCAN21, ETV2, LRPPRC, IFIT3, EEF1E1, GNG5, LAMB2, DLEC1, OR6B1, CPEB4,
SLC30A9, EMP1, RAI1, SERBP1, DNTT, PAN2, MCOLN1, EIF4E, TSGA10, FDCSP, ARHGAP5, TMT1A, CREBZF, SCARB2, MPP1, PCDHGA11, LIN7A, TMEM132E, CST6, BPNT2, PLCD1, ZNF814, SAT2, RHAG, ZNRF4,
ITGA5, FAM241B, SLC25A47, PUS10, PLOD1, ARHGAP11A, RNF130, PRKAB1, KCNQ1, ARHGAP11B, SPR, PGK1, GLG1, MAP2K2, PLGLB2, HAUS6, GDAP1, ADCY5, REC114, ECD, YBX1, SPATA6, CYSLTR1, AKT1S1, SUGP1,
DCPH1, IGSF11, NEU4, HEXA, TBC1D25, ZMYM3, SLC61A1, H3C4, TPTE, SQSTM1, SUPT6H, CPXCR1, ADSS1, TPI1, ALG14, NBPF11, BRF1, FEZ2, ZSCAN5A, TTLL1, ARVCF, NDN, EFHD2, RAD1, GNRHR,
PARK7, EP400, ADIRF, UBOX5, LSP1, PAFAH1B2, TLR3, BNIP3, C4BPA, TPTE2, CEP290, MGARP, CTDSPL, PPM1M, AK3, EWSR1, HEY2, BPIFB1, GTF2H5, TMEM167B, MAP1B, DEPDC1B, LATS2, IRF2BP2, TMEM67,
CEP44, SEH1L, PRKAR2A, TRMT112, CTIF, LARS2, APOF, FH, TMEM205, TIPE2, HID1, UFSP1, ISOC2, COPS4, MRM1, CEP135, SEMA3D, CCDC38, WBP1, EPHB4, TMED1, AMPH, HDGFL2, ARHGAP4, C11orf52,
KLK2, CFAP53, AGTPBP1, MAGEA1, SPATA17, PNLDC1, MRPS27, PDCD6IP, ANKRD36C, TMEM168, DPEP3, MIER3, TMEM117, EIF2B5, IRF3, TEX10, DNAJC6, CHDH, SUMO1, LLGL2, ZNF280C, STMN2, PYCR3, ISG15, RALGPS2,
ZNF768, E7EVK2_HUMAN, KEL, SRPK1, UBC, SLC35A4, DEFB108B, AFF4, PDPK1, GNA11, PABPN1, ECHS1, GPRC5C, DEFB107B, CSNK1A1L, EXOSC10, OR13C5, CPB2, MINK1, ARFGEF2, CUX1, H4C2, JADE2, MPP3, LGI4,
SNRPA1, STAG3, TOR1AIP2, CCDC51, TPR, HMGA1, MCF2L2, GASK1A, C9orf78, CFAP184, ZNF629, SLC44A5, BMP1, CCT8, ZP3, CEP112, PPAN, SLCO1B3, DUSP6, RARS2, TPGS1, UBXN11, IGFBP7, ADGRL2, CDH13,
CYBC1, RPL18, SPCS2, PLEKHG5, CALD1, SFRP4, CA13, CYB5R4, UBE3A, EIF5, ZP4, RPS15A, EML2, GCLC, CDKN2AIP, TTC21B, RRP8, IGSF9, SNX17, SLC25A22, MIF, TUBD1, TRIM69, CCK, CELA3A,
MCPH1, REXO2, GPR135, RPL36A, GGPS1, PLD1, IFT88, DPP3, IL12RB1, DLG1, PAMR1, ACSL4, KIF13B, SLC35A2, COMTD1, CLIP1, TRAF3IP2, RHOXF2, TMEM185A, ETFBKMT, CDK5R1, STOML1, CYTIP, DDX43, SLIT3,
NDUFV1, MFSD6L, IQGAP2, UBQLN4, HNRNPA0, DOCK9, ITGB1, ZNF18, BCR, MGLL, CD63, S100A12, ZNF394, FMNL3, MASP1, CAV2, ITGAM, ZNF25, LEMD2, ANTXR1, DGCR6, MT2A, CAMK1, BMPR1A, RGS1,
ASAH1, LYPLA2, PLSCR2, HOMEZ, CLDN7, SLC10A5, CDC42EP2, ICMT, LYPD6B, PTCD3, TNRC18, HHIPL2, FBLIM1, HCST, RAC1, CFAP74, NSRP1, RBM14, B4DQ47_HUMAN, SEMA5B, AGFG1, FGA, TTC1, DNAJB6, CEP128,
NOP2, TEKT3, SNX9, TJAP1, KIF24, ZNF709, CFH, RPA1, SGPL1, B4GALNT2, TUBA3E, PLS3, ARID4B, AKR7A3, BAZ1A, THRAP3, GK2, GAD2, CZIB, IDS, PSMB4, DUSP5, FGD2, PHF7, ZCWPW1,
BAIAP2L1, CFAP54, ZFR, ZC3HC1, FGFR1, LRRC41, MAN1C1, TMEM239, ENAH, SLC4A3, RAB25, ZNF610, HABP2, CHP1, MYBBP1A, MTSS1, RNF207, KLF12, FSD1, TRMT10C, KRI1, TTLL7, ATP7B, ARHGEF6, GABARAPL1,
RPS21, SEL1L, RXRB, NRIP1, FAM174A, ANKRD54, BCORL1, WDHD1, PLEKHH3, MRPL51, HOMER1, BRD8, OTOG, HSD17B6, NELFB, ZC3H18, SDC1, DSG1, SUPT20H, ZFP62, CNOT4, PICALM, BTAF1, OCIAD1, PRSS50,
FETUB, TP53BP2, BABAM1, NUTF2, DENR, MOV10L1, ADAM18, POLR2K, PARP14, KIAA0319L, ZNF511, TBL1XR1, VIPAS39, MANEA, DEFA1, YTHDC1, CD74, LDHC, TKT, PIGM, PYGO2, XPR1, PAH, MRPS15, GIT1,
RNF44, AADAT, TMEM234, TCF4, ZFP36L1, SYNPO, ENOPH1, RAB29, ADCY9, MPST, PROKR2, TMEM266, NBR1, CALR, PPP1R21, HEPACAM, KRT9, DEAF1, SLC4A2, RPS6KA4, SYCP1, ENPP6, CALR3, ACP3, ACOT12,
RPL21, SIAH1, H4C1, NCOA1, EIF2AK1, SCLY, ADAM20, KMT2C, ADAMTSL1, SPTA1, CYTH4, CXCL14, RRBP1, DNASE2, TTC23L, FCGR2A, ENY2, AKAP3, NEURL4, TIGD4, SERPING1, AMDHD1, CH25H, METTL22, SP110,
TSLIG3A, L3MBTL3, CASKIN2, ZNF711, DHRS9, IGF2, MLL4_HUMAN, ZNF829, CYREN, ABCA12, CEP85L, CHEK2, DNAI2, HIP1R, P2RX2, HSFY1, NOTUM, SLC16A10, HMGCS2, MDP1, DGKD, RBBP5, COMMD1, ATP1B1, NPM1,
STOX1, CMIP, NTN1, TPRKB, CNIH2, SUPT7L, RICTOR, XYLB, CBLL1, ZDHHC16, IL7R, GBE1, ZNF830, PIP4P1, SRP9, UNC119, POMC, ZNF738, PC, NDUFS2, CCDC8, OGFR, ACAA1, YQ013_HUMAN, ARL8A,
STRN4, TRUB1, GTPBP8, RAMP2, RFX6, SKP2, RAB24, RAB9A, ALDH1A1, SOX9, GKAP1, PTPRS, TSPYL4, RBMY1J, GGA3, SLAIN2, LYPLAL1, SALL1, CD5, ITPKB, SPDYE1, TRIQK, ATG10, TMT1B, PKP4,
ASMT, RNF20, CORO1C, NPEPPS, PLS1, TNFRSF18, EPPK1, PMM1, QSOX2, TMEM87A, GTF3C1, RO60, SEL1L3, GBF1, CNP, CDCA3, IFIT1, RNF6, UVRAG, GTF2H2C, SLC4A1, ZFAND6, GARNL3, ITSN1, MMP23B,
LY96, EIF2AK4, RFX7, SLC25A28, ZNF200, TGIF1, NOD2, SLC39A2, AK4, RAB3IL1, CCDC61, PHTF2, DCTN2, ATP4B, SEC23B, PIWIL2, ATAD2B, ISG20L2, ERCC6L2, TMED6, ANGPTL4, MNS1, IRGC, YWHAB, FRAT1,
HIRIP3, PSME1, EHD1, DZIP1L, USP37, SMG8, POLM, NR1D1, ROPN1, PRAME, SYNM, OASL, PSD4, C1orf174, PFN4, HSD17B3, PDCD4, CYP8B1, CUL9, DBP, GJB5, THPO, GINS4, PUS1, MSH2,
AK2, DNAJB1, CD48, METTL15, RPL41, GABRB3, KHNYN, QKI, IFIT5, FKBP10, GCM1, NFS1, FNBP4, FOXD4, EIF3L, ABHD1, DARS1, IDH2, THBS1, PLEKHA5, CEP95, HLA-C, UEVLD, MS4A6A, SPOCD1,
FBXO7, ERAL1, NMNAT1, MS4A7, ADAM21, TAOK1, RASSF8, GFRA3, SNRNP35, UBA6, STN1, FMO4, CRYAB, RBP1, MYLK, MELTF, PATJ, NANOGP1, CCDC91, RALGAPA2, PHB1, RBMXL1, ACAA2, DEFB125, NUP50,
PRDM4, TBC1D13, ENTPD1, EPB41L5, VTCN1, ZDHHC5, LILRB2, GRHL3, CFAP58, LMNB1, RSPH1, MRPL45, LYPD4, ZNF641, PPEF1, SPATA31A7, ZNF607, ADCYAP1R1, ENG, DHDDS, RANGRF, UBXN1, DDX10, PTPN2, SMG1,
MAP2K4, PUDP, SMCP, LEFTY1, HMBOX1, FAM185A, CYLC1, HNRNPR, CDC20, API5, PCBP2, ALDH8A1, B2R5R8_HUMAN, DENND1A, BYSL, SLC25A24, THNSL1, SUCO, TAF9, ZC3H4, DKFZP686D09174.1-001, CEP85, RLN1, STEAP2, INPP4A,
GSDMD, THAP10, ABRAXAS1, CES1, SRC, ITM2C, MUC15, EXOC7, PEF1, FAAH, GOSR1, ZFP28, NDUFA7, SCAND3, GTSE1, NUS1, MCU, FAM171A1, DEFB132, RFLNB, TRAPPC12, IFI27L2, NBPF9, PSMC6, NFIL3
